HPO Gene-Disease Associations
Organism: Homo sapiens
Source: Harmonizome
Phenotype-causing gene mutations of human phenotypes from disease knowledgebases

SOST (optic atrophy from cranial nerve compression)
ENG (mesenteric artery aneurysm; Abnormal outpouching or sac-like dilatation in the wall of the inferior mesenteric artery or superior mesenteric artery . (Human Phenotype Ontology, HP_0011934))
DDC, PNPO, TH (decreased csf homovanillic acid (hva); Decreased concentration of homovanillic acid (HVA) in the cerebrospinal fluid. HVA is a metabolite of dopamine. (Human Phenotype Ontology, HP_0003785))
HSD17B4 (generalized cerebral atrophy/hypoplasia; Generalized atrophy or hypoplasia of the cerebrum. (Human Phenotype Ontology, HP_0007058))
MCPH1 (increased rate of premature chromosome condensation; An increased rate of premature chromosome condensation. (Human Phenotype Ontology, HP_0003451))
GDF5 (distal femoral bowing; A bending or abnormal curvature of the distal portion of the femur. (Human Phenotype Ontology, HP_0005096))
CRB1 (pigmented paravenous chorioretinal atrophy; Bilaterally symmetrical chorioretinal atrophy, with accumulation of bone corpuscle pigmentation along the retinal veins. (Human Phenotype Ontology, HP_0007903))
AHDC1, BMP4, IL1RAPL1, ZEB2 (uplifted earlobe; An abnormal orientation of the earlobes such that they point out- and upward. That is, the lateral surface of ear lobe faces superiorly. (Human Phenotype Ontology, HP_0009909))
CHST3, FLNB (multiple carpal ossification centers; A delay in the process of formation and maturation of the epiphysis of one or more long bones. (Human Phenotype Ontology, HP_0006067))
DNM2, SH3TC2 (segmental peripheral demyelination; A loss of myelin from the internode regions along myelinated nerve fibers from segments of the peripheral nervous system. (Human Phenotype Ontology, HP_0007107))
GYS1 (decreased muscle glycogen content; A decreased amount of glycogen in muscle tissue. (Human Phenotype Ontology, HP_0012270))
AHI1, CEP290, INPP5E, PSAP, TECPR2, TMEM216 (central apnea; Apnea resulting from depression of the respiratory centers in the medulla oblongata. There is a lack of respiratory effort rather than obstruction of airflow. (Human Phenotype Ontology, HP_0002871))
FUCA1 (anterior beaking of thoracic vertebrae; Anterior tongue-like protrusions of thoracic vertebral bodies. (Human Phenotype Ontology, HP_0004630))
FLNA, LBR (aplasia/hypoplasia of the 3rd metacarpal; Aplasia or Hypoplasia affecting the 3rd metacarpal. (Human Phenotype Ontology, HP_0010039))
POLG (cerebral cortical neurodegeneration)
ZEB2 (pulmonary artery sling; An anomalous origin of the left pulmonary artery, such that it arises from the posterior aspect of the right pulmonary artery and passes between the trachea and esophagus to reach the left hilum. (Human Phenotype Ontology, HP_0004961))
TSC1, TSC2 (neoplasm of the nail; A tumor (abnormal growth of tissue) of the nail. (Human Phenotype Ontology, HP_0100826))
RPS19 (hypoplastic coccygeal vertebrae)
CDC73, CDKN2A (pancreatic adenocarcinoma; A pancreatic carcinoma that derives_from epithelial cells of glandular origin. (Human Disease Ontology, DOID_4074))
EWSR1, STK11, WT1 (neoplasm of the nose; Cancer of the nasal cavity. (Human Phenotype Ontology, HP_0012720))
ERCC6, ERCC8 (patchy demyelination of subcortical white matter; Patchy loss of myelin from nerve fibers in the central nervous system. (Human Phenotype Ontology, HP_0002545))
VAX1 (abnormality of the pineal gland; An anomaly of the pineal gland,a small endocrine gland in the brain that produces melatonin. (Human Phenotype Ontology, HP_0012680))
TBX1 (unilateral primary pulmonary dysgenesis)
GJA1 (absent middle phalanx of 5th finger; Absence of the middle phalanx of the little (5th) finger. (Human Phenotype Ontology, HP_0009162))
CASP10, FAS, FASLG, MVK, WAS (increased iga level; An abnormally increased level of immunoglobulin A in blood. (Human Phenotype Ontology, HP_0003261))
IHH (radial deviation of the 4th finger; Displacement of the 4th finger towards the radial side (i.e., towards the thumb). (Human Phenotype Ontology, HP_0009279))
COL6A1, COL6A2, COL6A3, FGD1, NLRP1 (finger joint hypermobility)
PDHA1, PDHX, PDP1 (decreased activity of the pyruvate dehydrogenase (pdh) complex)
NOG (hypoplastic spinal processes)
EIF4A3 (aplasia of the epiglottis; Absence of the epiglottis. (Human Phenotype Ontology, HP_0008753))
